Gene set: PMC5412052 F5
Species: Homo sapiens
Database: Enrichr library PFOCR Pathways 2023
Study: PMC5412052
Set type: genes read from a pathway figure of a published paper
Resource: https://pfocr.wikipathways.org/

Genes (17):
- PTEN (phosphatase and tensin homolog)
- TSC1 (TSC complex subunit 1)
- PDK1 (pyruvate dehydrogenase kinase 1)
- RHO (rhodopsin)
- RPTOR (regulatory associated protein of MTOR complex 1)
- ATG13 (autophagy related 13)
- PCX
- RPSA (ribosomal protein SA)
- SREBF1 (sterol regulatory element binding transcription factor 1)
- TSC2 (TSC complex subunit 2)
- PC (pyruvate carboxylase)
- ELF3 (E74 like ETS transcription factor 3)
- RAF1 (Raf-1 proto-oncogene, serine/threonine kinase)
- MTOR (mechanistic target of rapamycin kinase)
- INSR (insulin receptor)
- RHEB (Ras homolog, mTORC1 binding)
- SREBF2 (sterol regulatory element binding transcription factor 2)
